# histone H3K9 deacetylase activity, hydrolytic mechanism

Organism: Homo sapiens
Source: Gene Ontology annotations
Aspect: molecular function
Evidence codes: EXP inferred from experiment; IDA direct assay; ISS sequence or structural similarity

Catalysis of the reaction: histone H3 N6-acetyl-L-lysine (position 9) + H2O = histone H3 L-lysine (position 9) + acetate. This reaction represents the removal of an acetyl group from lysine at position 9 of the histone H3 protein.

Genes annotated directly (2):
- SIRT6 (sirtuin 6): enables, EXP (has input UniProtKB:P68431) PMID:33067423
- HDAC9 (histone deacetylase 9): enables, ISS PMID:21708950

Complexes and other annotated entities (3):
- CoREST transcriptional corepressor complex, RCOR1-HDAC1 variant: enables, IDA PMID:32101746
- CoREST transcriptional corepressor complex, RCOR3-HDAC1 variant: enables, IDA PMID:32101746
- CoREST transcriptional corepressor complex, RCOR3-HDAC2 variant: enables, IDA PMID:32101746

Identifier: GO:0032129
Synonyms: histone deacetylase activity (H3-K9 specific); histone H3-K9 deacetylase activity
Parent terms: is a histone H3K deacetylase activity; is a histone deacetylase activity, hydrolytic mechanism
